microRNA set: fatty acid ligase activity (GO:0015645)
Species: Mus musculus
Database: miEAA, GO Annotations indirect mature

microRNAs (19):
- mmu-miR-542-3p
- mmu-miR-3100-3p
- mmu-miR-466d-5p
- mmu-miR-7a-5p
- mmu-miR-362-3p
- mmu-miR-5123
- mmu-miR-1964-5p
- mmu-miR-466i-5p
- mmu-miR-329-3p
- mmu-miR-1843a-5p
- mmu-miR-126a-5p
- mmu-miR-1912-3p
- mmu-miR-882
- mmu-miR-3473a
- mmu-miR-185-5p
- mmu-miR-466l-5p
- mmu-miR-695
- mmu-miR-466k
- mmu-miR-7b-5p
